cellular response to calcium ion
Canis lupus familiaris, Gene Ontology annotations

Any process that results in a change in state or activity of a cell (in terms of movement, secretion, enzyme production, gene expression, etc.) as a result of a calcium ion stimulus.

Identifier: GO:0071277
Synonyms: cellular response to Ca2+ ion
Parent terms: is a response to calcium ion; is a cellular response to metal ion
Aspect: biological process
Evidence codes: IBA biological aspect of ancestor; IDA direct assay; IEA electronic annotation

Genes annotated directly (1):
- TJP1 (tight junction protein 1): involved in, IDA PMID:8636221

Genes annotated directly: involved in, IEA (34):
A0A8I3N543, ACER1, ALOX5AP, BRAF, CHP2, CLIC4, CPNE5, CPNE8, CRHBP, ECT2, GUCA1C, IQGAP1, ITPKA, ITPKB, ITPKC, KCNH1, LGMN, MCOLN1, MEF2A, MICU1, MICU2, MICU3, NEUROD2, PKD2, PLCG2,
PPIF, PRKAA1, PRKAA2, RASA4B, RASAL1, SCN5A, SMPD1, TRPM2, WNT5A

Genes annotated directly: involved in, IBA; IEA (6):
ADGRV1, CPNE2, CPNE3, CPNE4, CPNE7, CPNE9
